Organism: Saccharomyces cerevisiae S288C
Source: Saccharomyces Genome Database phenotype annotations

Genes whose perturbation gives this phenotype (41):
- ALE1 (lysophospholipid acyltransferase): null, classical genetics, resistant relative to untreated controls based on the growth ratio PMID:37428107
- ELO1 (fatty acid elongase ELO1): null, classical genetics, resistant relative to untreated controls based on the growth ratio PMID:37428107
- EPT1 (bifunctional diacylglycerol cholinephosphotransferase/ethanolaminephosphotransferase): null, classical genetics, resistant relative to untreated controls based on the growth ratio PMID:37428107
- FAA1 (long-chain fatty acid-CoA ligase FAA1): null, classical genetics, resistant relative to untreated controls based on the change in time of detection PMID:37428107
- FAA4 (long-chain fatty acid-CoA ligase FAA4): null, classical genetics, resistant relative to untreated controls based on the growth ratio PMID:37428107
- HAC1 (transcription factor HAC1): null, classical genetics, resistant relative to untreated controls in dedicated growth tests PMID:37428107
- HSP104 (chaperone ATPase HSP104): null, classical genetics, resistant relative to untreated controls in dedicated growth tests PMID:37428107
- IPT1 (inositolphosphotransferase): null, classical genetics, resistant relative to untreated controls based on the growth ratio PMID:37428107
- PCT1 (choline-phosphate cytidylyltransferase): null, classical genetics, resistant relative to untreated controls based on the growth ratio PMID:37428107
- PEX11 (Pex11p): null, classical genetics, resistant relative to untreated controls based on the growth ratio PMID:37428107
- PEX25 (Pex25p): null, classical genetics, resistant relative to untreated controls based on the growth ratio PMID:37428107
- PEX29 (Pex29p): null, classical genetics, resistant relative to untreated controls based on the growth ratio PMID:37428107
- PEX30 (peroxisome biogenesis protein): null, classical genetics, resistant relative to untreated controls based on the growth ratio PMID:37428107
- RPL11B (60S ribosomal protein uL5 RPL11B): null, classical genetics, resistant relative to untreated controls PMID:37428107
- RPL14A (60S ribosomal protein eL14 RPL14A): null, classical genetics, resistant relative to untreated controls PMID:37428107
- RPL15B (60S ribosomal protein eL15 RPL15B): null, classical genetics, resistant relative to untreated controls PMID:37428107
- RPL16A (60S ribosomal protein uL13 RPL16A): null, classical genetics, resistant relative to untreated controls PMID:37428107
- RPL17B (60S ribosomal protein uL22 RPL17B): null, classical genetics, resistant relative to untreated controls PMID:37428107
- RPL21B (60S ribosomal protein eL21 RPL21B): null, classical genetics, resistant relative to untreated controls PMID:37428107
- RPL26B (60S ribosomal protein uL24 RPL26B): null, classical genetics, resistant relative to untreated controls PMID:37428107
- RPL33B (60S ribosomal protein eL33 RPL33B): null, classical genetics, resistant relative to untreated controls PMID:37428107
- RPL36A (60S ribosomal protein eL36 RPL36A): null, classical genetics, resistant relative to untreated controls PMID:37428107
- RPL38 (60S ribosomal protein eL38 RPL38): null, classical genetics, resistant relative to untreated controls PMID:37428107
- RPL40A (ubiquitin-60S ribosomal protein eL40 RPL40A fusion protein): null, classical genetics, resistant relative to untreated controls PMID:37428107
- RPL41B (60S ribosomal protein eL41 RPL41B): null, classical genetics, resistant relative to untreated controls PMID:37428107
- RPL43A (60S ribosomal protein eL43 RPL43A): null, classical genetics, resistant relative to untreated controls PMID:37428107
- RPP1B (ribosomal protein P1 RPP1B): null, classical genetics, resistant relative to untreated controls PMID:37428107
- RPP2B (ribosomal protein P2 RPP2B): null, classical genetics, resistant relative to untreated controls PMID:37428107
- RPS11B (40S ribosomal protein uS17 RPS11B): null, classical genetics, resistant relative to untreated controls PMID:37428107
- RPS14B (40S ribosomal protein uS11 RPS14B): null, classical genetics, resistant relative to untreated controls PMID:37428107
- RPS16A (40S ribosomal protein uS9 RPS16A): null, classical genetics, resistant relative to untreated controls PMID:37428107
- RPS21A (40S ribosomal protein eS21 RPS21A): null, classical genetics, resistant relative to untreated controls PMID:37428107
- RPS22B (40S ribosomal protein uS8 RPS22B): null, classical genetics, resistant relative to untreated controls PMID:37428107
- RPS24A (40S ribosomal protein eS24 RPS24A): null, classical genetics, resistant relative to untreated controls PMID:37428107
- RPS26B (40S ribosomal protein eS26 RPS26B): null, classical genetics, resistant relative to untreated controls PMID:37428107
- RPS28B (40S ribosomal protein eS28 RPS28B): null, classical genetics, resistant relative to untreated controls PMID:37428107
- RPS29B (40S ribosomal protein uS14 RPS29B): null, classical genetics, resistant relative to untreated controls PMID:37428107
- RPS6A (40S ribosomal protein eS6 RPS6A): null, classical genetics, resistant relative to untreated controls PMID:37428107
- RPS7A (40S ribosomal protein eS7 RPS7A): null, classical genetics, resistant relative to untreated controls PMID:37428107
- RPS7B (40S ribosomal protein eS7 RPS7B): null, classical genetics, resistant relative to untreated controls PMID:37428107
- TMA19 (Tma19p): null, classical genetics, resistant relative to untreated controls PMID:37428107

Phenotype: resistance to chemicals: increased (wighteone)
Parent terms: is a resistance to chemicals: increased
